Organism: Homo sapiens
Source: ChEA3 tissue library, osteoblast
Content: genes co-expressed with the factor in samples of this tissue

Co-expressed genes (300):
DLX5, ZC3H12B, ZFP3, SYBU, SLC4A4, USP25, WIPF2, FOXJ2, KRT16, MFAP5, FNDC1, SIPA1L1, BTLA, NEO1, LIMA1, FBXO11, PALM, NPR3, ZNF300, PCDHGA2, CYP4X1, RP11-295K3.1, RIMKLB, ZBED3, MLC1,
WASF2, CIART, ARMCX2, PTPN21, OLFML2A, LURAP1L, RAB39B, ABLIM1, ALDH1L2, WSCD2, FEZ1, LATS1, ATF7, MTHFD1L, PAPSS1, PIGK, GLIS2, AFAP1, BACE1, ZMYND11, HCG9P5, PCDHB7, KRAS, ZNF664, WASF1,
PABIR1, ANXA9, SLC23A2, AUTS2, LAMP5, ZNF10, RALGAPB, PCDHGB2, NAP1L3, ZNF449, KANSL3, SEC63, COL14A1, ADAMTS2, RANBP9, ALCAM, PREPL, PCDHGA7, ACOX2, VPS36, GALNT1, UBTD2, GMDS, COL8A2, ANKFN1,
ZNF135, LTC4S, EYA2, PSD2, ZNF25, AC009120.3, KRT16P3, ZNF621, TCEA1, ZNF454, CYYR1, ANK2, PLEKHG4, ACOT12, RCAN2, KIAA1217, ZIC4, SLAIN2, ZNF334, RAB30, PARVA, AK1, STIM2, RAPH1, UBXN2B,
KIAA0232, INSYN1, TIMP2, HGSNAT, TGFBR1, CALHM5, ZNF501, TEAD1, KCNMB2, ATP11A, FLRT3, STK17A, ZFP62, SLC12A1, ZNF705A, SESTD1, LANCL1, ZNF662, PLXNA4, CRTC3, ITGBL1, MMGT1, TLL2, TEX21P, PCDHGB3,
PSAT1, RP11-611L7.2, BICRAL, MYO6, SKI, IFITM10, FCHSD2, GRIK1, RP11-795F19.5, CFAP97, KDM1B, LEPR, TMEM43, MAP9, RPRD2, FGF7, EGR1, SGMS2, SOS1, IGLV5-52, ARHGAP28, ARHGEF37, CTD-2623N2.3, HEATR5A, THBS2,
PRKD3, SOX6, MIA3, MT-CYB, DNAH10OS, PPP3CB, BAG2, KIF3A, RIMS3, ZNF502, KLHDC7B, CCPG1, SPIN3, FHL1, KIAA1671, ZKSCAN8P1, DOK6, CCNI, RPSAP44, AMACR, PAFAH1B1, GHR, GPR107, SIK3, PEAK1,
NFIX, CAMK1D, VN1R83P, RP11-266K4.1, SLC30A1, SMIM14, CLOCK, MARF1, RPL5P28, TSTD2, DAG1, ZNF329, NCOA6, SEL1L, COPZ2, TMEM117, GAP43, GALNT16, IGF1, DLGAP4, RP11-96C23.11, DSTNP1, TJP1, UNC5D, IL18RAP,
FAAH2, FZD7, PPP4R3B, ALDH4A1, OLFML1, IL26, ZHX1, YAP1, MID1, PGAP1, SERAC1, MYO5B, TRAM1, TERF1, SYT11, QSER1, BMPR2, EMC2, FAM8A1, C22orf23, FARP1, THNSL1, ZFP37, KLF8, ANKRD6,
BMS1P3, TDRD6, R3HDM1, PTP4A1, ECM2, TMEM168, GPCPD1, CPE, FOXC1, PCDHGB1, FAM20B, FKBP9P1, SSPN, RANP4, PLXDC2, PCDHGA9, EYA4, C21orf140, IGFBP5, MYLK4, NFE2L2, SEPTIN10P1, UBE2D4, KAZN, WNK1,
CILK1, RAB7B, LGR4, DACT1, ZMYND15, AGT, CFAP418, NEK1, PRDM16, FSHR, FAM133A, BMI1, SYNJ1, DGKI, SESN3, CEP290, FGF10, CLCC1, ATP5PBP5, FBXL17, SCML2P2, NME5, TLR5, TMED10, MT-ND4L,
ZNF883, TGM5, IDE, CRISPLD1, CCN2, SIDT2, AP000322.53, CH507-396I9.3, PIGZ, YY2, THEM5, EIF4E3, XPOT, ZNF41, PER3, MR1, PCDHGB5, EDIL3, RWDD4, FBXL7, CXCL16, METTL4, KCNA4, AKT3, CNTNAP2

Transcription factor: DLX6 (distal-less homeobox 6)
